Gene list: TG(18:3(9Z,12Z,15Z)/14:0/22:6(4Z,7Z,10Z,13Z,16Z,19Z))[iso6]
Species: Homo sapiens
Database: Harmonizome dataset HMDB Metabolites of Enzymes
Link: http://www.hmdb.ca/metabolites/HMDB10498
Set type: metabolite
Association: protein-metabolite associations by manual literature curation
Measurement: association by literature curation

Genes (26):
- LIPF (lipase F, gastric type)
- PLB1 (phospholipase B1)
- LPL (lipoprotein lipase)
- LIPC (lipase C, hepatic type)
- LIPG (lipase G, endothelial type)
- MTTP (microsomal triglyceride transfer protein)
- MOGAT3 (monoacylglycerol O-acyltransferase 3)
- CEL (carboxyl ester lipase)
- PLIN4 (perilipin 4)
- MOGAT2 (monoacylglycerol O-acyltransferase 2)
- DGAT2 (diacylglycerol O-acyltransferase 2)
- MOGAT1 (monoacylglycerol O-acyltransferase 1)
- PNLIPRP3 (pancreatic lipase related protein 3)
- APOC2 (apolipoprotein C2)
- CES1 (carboxylesterase 1)
- PNPLA2 (patatin like domain 2, triacylglycerol lipase)
- GPAT3 (glycerol-3-phosphate acyltransferase 3)
- PNPLA3 (patatin like domain 3, 1-acylglycerol-3-phosphate O-acyltransferase)
- PNLIPRP1 (pancreatic lipase related protein 1)
- LIPE (lipase E, hormone sensitive type)
- PNPLA4 (patatin like domain 4, phospholipase and triacylglycerol lipase)
- PNLIP (pancreatic lipase)
- MGLL (monoglyceride lipase)
- PNLIPRP2 (pancreatic lipase related protein 2 (gene/pseudogene))
- DGAT1 (diacylglycerol O-acyltransferase 1)
- P4HB (prolyl 4-hydroxylase subunit beta)
